# myotube cell development

Organism: Mus musculus
Source: Gene Ontology annotations
Aspect: biological process
Evidence codes: IDA direct assay; IEA electronic annotation; IMP mutant phenotype; ISO sequence orthology

The process aimed at the progression of a myotube cell over time, from initial commitment of the cell to a specific fate, to the fully functional differentiated cell. Myotubes are multinucleated cells that are formed when proliferating myoblasts exit the cell cycle, differentiate and fuse.

Genes annotated directly (9):
- Dcaf8 (DDB1 and CUL4 associated factor 8): acts upstream of or within, IMP PMID:31391242
- Dmd (dystrophin, muscular dystrophy): acts upstream of or within, IMP (occurs in limb) PMID:19535499; IMP (occurs in vertebral axis musculature) PMID:19535499
- Igf1 (insulin-like growth factor 1): involved in, IEA; ISO
- Mir351 (microRNA 351): involved in, IDA PMID:30216112; IMP PMID:30216112
- Myod1 (myogenic differentiation 1): involved in, IEA; ISO
- Nfatc2 (nuclear factor of activated T cells, cytoplasmic, calcineurin dependent 2): acts upstream of or within, IMP PMID:18676376
- Nfatc3 (nuclear factor of activated T cells, cytoplasmic, calcineurin dependent 3): acts upstream of or within, IMP PMID:18676376
- Smyd3 (SET and MYND domain containing 3): acts upstream of or within, IMP PMID:23752591
- Trim63 (tripartite motif-containing 63): acts upstream of or within, IMP PMID:31391242

Further genes annotated to more specific terms (32):
- Ark2n (arkadia (RNF111) N-terminal like PKA signaling regulator 2N)
- Ski (ski proto-oncogene)
- Myog (myogenin)
- Spg11 (SPG11, spatacsin vesicle trafficking associated)
- Acta1 (actin alpha 1, skeletal muscle)
- Lmod3 (leiomodin 3 (fetal))
- Cntnap1 (contactin associated protein-like 1)
- Klhl40 (kelch-like 40)
- Cntnap2 (contactin associated protein-like 2)
- Wnt10b (WNT family member 10B)
- P2rx2 (purinergic receptor P2X, ligand-gated ion channel, 2)
- Selenon (selenoprotein N)
- Bin3 (bridging integrator 3)
- Ppp3ca (protein phosphatase 3, catalytic subunit, alpha isoform)
- Smo (smoothened, frizzled class receptor)
- Myorg (myogenesis regulating glycosidase (putative))
- Gpx1 (glutathione peroxidase 1)
- Pmp22 (peripheral myelin protein 22)
- Dner (delta/notch-like EGF repeat containing)
- Ppp3cb (protein phosphatase 3, catalytic subunit, beta isoform)
- Tmem182 (transmembrane protein 182)
- Ryr1 (ryanodine receptor 1, skeletal muscle)
- Col6a1 (collagen, type VI, alpha 1)
- Kel (Kell metallo-endopeptidase)
- Large1 (LARGE xylosyl- and glucuronyltransferase 1)
- Stac3 (SH3 and cysteine rich domain 3)
- Cacna1s (calcium channel, voltage-dependent, L type, alpha 1S subunit)
- Rcan1 (regulator of calcineurin 1)
- Plec (plectin)
- Homer1 (homer scaffolding protein 1)
- Cav2 (caveolin 2)
- Xk (X-linked Kx blood group antigen, Kell and VPS13A binding protein)

Identifier: GO:0014904
Parent terms: is a striated muscle cell development; part of myotube differentiation
Child terms with annotated genes: myotube cell development involved in skeletal muscle regeneration (1); skeletal muscle fiber development (33)
